# metanephric thick ascending limb development

Organism: Sus scrofa
Source: Gene Ontology annotations
Aspect: biological process
Evidence codes: IEA electronic annotation; ISS sequence or structural similarity

The process whose specific outcome is the progression of the metanephric thick ascending limb over time, from its formation to the mature structure. The metanephric thick ascending limb is the last part of the metanephric loop of Henle. Its thick, mitochondria-rich epithelium characterizes the outer medulla, and is responsible for very avid active salt transport. At the macula densa, the thick ascending limb connects to the distal convoluted tubule.

Genes annotated directly (2):
- POU3F3 (POU class 3 homeobox 3): involved in, IEA; ISS
- UMOD (uromodulin): involved in, IEA

Identifier: GO:0072233
Synonyms: metanephric TAL development
Parent terms: is a thick ascending limb development; is a metanephric nephron tubule development; part of metanephric distal tubule development
